Organism: Homo sapiens
Source: Harmonizome dataset GO Biological Process Annotations
Set type: biological process
Association: gene-biological process associations from curated gene annotations
Measurement: association by literature curation

Genes (24):
AGPAT1, AGPAT2, AXL, CD74, CREBRF, EDN1, FADD, GAS6, GFI1, HIF1A, HPX, IRF3, IRF7, LSM14A, MAVS, MED1, NLRC5, PAFAH1B1, PRKN, RIPK2, TREM2, TXK, WNT5A, ZBP1

Gene list: positive regulation of cytokine-mediated signaling pathway
Any process that activates or increases the frequency, rate or extent of a cytokine mediated signaling pathway. (Gene Ontology, GO_0001961)
Link: http://amigo.geneontology.org/amigo/term/GO:0001961
